Organism: Caenorhabditis elegans
Source: WormEnrichr library GO Biological Process GeneRIF Predicted zscore
Set type: genes predicted for the term from their co-expression with genes already linked to it

Genes (200):
F52B5.2, C50E3.5, hira-1, orc-4, mcm-4, cyk-4, rif-1.1, Y24F12A.1, imb-2, oops-1, capg-2, fzy-1, vrk-1, npp-22, dnj-5, mex-5, sna-2, edc-3, ima-1, tbp-1, T09B9.1, patr-1, cdc-7, puf-7, ify-1,
zen-4, T05F1.2, dsh-2, bub-3, usip-1, phf-30, tbb-1, trcs-2, mec-15, ubq-1, tbg-1, pcn-1, mex-6, usp-14, R05G9.3, eco-1, mre-11, egg-3, npp-10, hil-5, ssup-72, DY3.8, fem-3, W06D11.1, icp-1,
C50B6.3, cec-3, zyg-12, C13G5.2, slc-17.2, mcm-6, zif-1, F14H3.4, mcm-10, K02F6.7, tcab-1, C49F5.3, dscc-1, ari-1.4, sut-6, tsp-12, trcs-1, C49F5.6, fbxa-170, ska-1, pos-1, F14H3.6, F26A1.1, lex-1, lag-1,
gras-1, rad-51, T22D1.5, spn-4, F40G12.11, dsb-2, mcm-7, pri-1, cdl-1, fbxl-2, K09E3.7, usp-46, cyb-1, mbtr-1, fbxa-215, bath-15, set-4, F41G3.6, swsn-2.2, EEED8.3, isw-1, pgap-1, lrr-1, T23B3.1, F40F8.11,
npp-23, Y106G6H.6, ekl-5, lin-53, orc-1, meg-1, F18A1.7, mcm-2, B0205.9, czw-1, wdr-5.1, F10E9.3, sun-1, cdc-25.1, spt-16, gpd-1, rpt-2, cyb-2.2, pig-1, rpa-1, ergo-1, hop-1, rae-1, F02E8.4, wdr-4,
hal-2, rpb-3, cpna-3, rnr-1, tag-342, prp-18, act-2, mip-2, W02D7.5, gfl-1, cdk-1, hsr-9, cpb-3, cmt-1, ulp-2, dut-1, ran-1, C17E7.9, glp-1, mcm-3, fbxa-206, efl-1, plk-1, F44B9.8, gon-4,
hrpf-2, F14H3.5, tba-1, har-2, meg-2, C08F8.3, sel-10, wee-1.3, rfc-3, T19H12.2, puf-6, F23D12.2, gld-3, Y42H9B.3, pold-1, pash-1, meg-4, F26G5.1, psf-3, fsn-1, imp-1, air-1, bath-42, mes-1, W03C9.2,
skr-17, F14H3.3, meg-3, lin-54, npp-19, gon-14, klc-1, F09G2.8, F14D7.2, eri-1, T24D1.2, W06B4.1, unc-59, F48A11.4, drsh-1, mrg-1, marc-3, H31G24.3, rpn-9, T12G3.6, orc-5, picc-1, rbbp-5, zipt-2.4, nasp-2

Set: protein localization to nuclear envelope (GO:0090435)
